microRNA set: GO0043065 positive regulation of apoptotic process
Species: Mus musculus
Database: miEAA, miRWalk GO mature

microRNAs (77):
mmu-miR-26a-5p mmu-miR-93-5p mmu-miR-324-3p mmu-miR-200a-3p mmu-miR-449a-5p mmu-miR-92a-3p mmu-miR-134-5p mmu-miR-375-3p mmu-miR-204-5p mmu-miR-106b-5p mmu-miR-18a-5p mmu-miR-17-5p mmu-miR-155-5p mmu-miR-149-5p mmu-miR-758-3p mmu-miR-297a-5p mmu-miR-21a-5p mmu-mir-29a mmu-miR-19b-3p mmu-miR-122-5p mmu-miR-214-3p mmu-miR-217-5p mmu-let-7e mmu-miR-216a-5p mmu-miR-205-5p
mmu-miR-181b-5p mmu-miR-20a-5p mmu-mir-132 mmu-miR-320-3p mmu-miR-16-5p mmu-miR-190a-5p mmu-miR-340-5p mmu-let-7e-5p mmu-let-7b-5p mmu-miR-1a-3p mmu-miR-486a-5p mmu-miR-9-5p mmu-miR-541-5p mmu-miR-362-5p mmu-miR-133a-3p mmu-miR-128-3p mmu-miR-15a-5p mmu-miR-137-3p mmu-miR-141-3p mmu-miR-199a-3p mmu-miR-206-3p mmu-miR-24-3p mmu-miR-199a-5p mmu-miR-136-5p mmu-miR-212-3p
mmu-miR-132-3p mmu-miR-709 mmu-miR-124-3p mmu-miR-223-3p mmu-miR-103-3p mmu-miR-195a-5p mmu-miR-351-5p mmu-miR-196a-5p mmu-miR-503-5p mmu-miR-140-5p mmu-miR-425-5p mmu-miR-221-3p mmu-miR-125b-5p mmu-miR-30e-5p mmu-miR-210-3p mmu-miR-184-3p mmu-miR-181a-5p mmu-miR-10a-5p mmu-miR-34b-5p mmu-miR-301b-3p mmu-miR-298-5p mmu-miR-34a-5p mmu-miR-29b-3p mmu-miR-7b-5p mmu-miR-101a-3p
mmu-mir-483 mmu-miR-146a-5p
